Cell type: T cell, Pancreas, Pancreatic adenocarcinoma
Species: Homo sapiens
Database: CellMarker 2.0
Cell Ontology: CL:0000084
Papers: Durable benefit from immunotherapy and accompanied lupus erythematosus in pancreatic adenocarcinoma with DNA repair deficiency. Journal for immunotherapy of cancer 2020 (PMID 32636238) | SPOTlight: seeded NMF regression to deconvolute spatial transcriptomics spots with single-cell transcriptomes. Nucleic acids research 2021 (PMID 33544846) | Identification of CD318, TSPAN8 and CD66c as target candidates for CAR T cell based immunotherapy of pancreatic adenocarcinoma. Nature communications 2021 (PMID 33674603)
Tissue: Pancreas
Condition: Pancreatic adenocarcinoma

Marker genes (11):
- CD2 (CD2 molecule): experiment (PMID 32636238)
- CD3D (CD3 delta subunit of T-cell receptor complex): experiment (PMID 32636238)
- CD3E (CD3 epsilon subunit of T-cell receptor complex): experiment (PMID 32636238, 33544846)
- CD4 (CD4 molecule): experiment (PMID 32636238)
- CD40LG (CD40 ligand): experiment (PMID 32636238)
- CD8A (CD8 subunit alpha): experiment (PMID 32636238)
- CD8B (CD8 subunit beta): experiment (PMID 32636238)
- HAVCR2 (hepatitis A virus cellular receptor 2): experiment (PMID 33674603)
- LAG-3: experiment (PMID 33674603)
- PDCD1 (programmed cell death 1): reported as PD-1; experiment (PMID 33674603)
- TNFRSF9 (TNF receptor superfamily member 9): reported as 4-1BB; experiment (PMID 33674603)
